Organism: Xenopus tropicalis
Source: Alliance of Genome Resources disease annotations
Evidence codes: IEA electronic annotation

Associated genes (1):
- ift57 (intraflagellar transport 57): implicated via orthology, IEA based on IFT57 (Hsa)

Disease: orofaciodigital syndrome XVIII
An orofaciodigital syndrome that is characterized by short stature, brachymesophalangy, pre- and postaxial polysyndactyly, and stocky femoral necks, as well as oral anomalies and dysmorphic facial features that has material basis in homozygous mutation in the IFT57 gene on chromosome 3q13.
Identifier: DOID:0060961
Synonyms: IFT57-related condition; OFD18; OFDS XVIII; Oral-facial-digital syndrome type 18; Oral-facial-digital syndrome, type XVIII; Oral-facial-digital syndrome with short stature and brachymesophalangy
Parent terms: is a autosomal recessive disease; is a orofaciodigital syndrome
